Organism: Homo sapiens
Source: Gene Ontology annotations
Aspect: biological process
Evidence codes: IEA electronic annotation; ISS sequence or structural similarity

Genes annotated directly (1):
- TREM2 (triggering receptor expressed on myeloid cells 2): involved in, ISS (happens during neuroinflammatory response; happens during cellular response to magnesium starvation); IEA

Further genes annotated to more specific terms (3):
CX3CL1, CX3CR1, LCN2

GO term: regulation of hippocampal neuron apoptotic process
Any process that modulates the occurrence or rate of cell death by apoptotic process in hippocampal neurons.
Identifier: GO:0110089
Parent terms: is a regulation of neuron apoptotic process
Regulates: regulates hippocampal neuron apoptotic process
Child terms with annotated genes: positive regulation of hippocampal neuron apoptotic process (1); negative regulation of hippocampal neuron apoptotic process (3)
